# positive regulation of protein secretion

Organism: Sus scrofa
Source: Gene Ontology annotations
Aspect: biological process
Evidence codes: IBA biological aspect of ancestor; IEA electronic annotation; IMP mutant phenotype; ISS sequence or structural similarity

Any process that activates or increases the frequency, rate or extent of the controlled release of a protein from a cell.

Genes annotated directly (6):
- PPARG (peroxisome proliferator activated receptor gamma): involved in, IMP (occurs in endothelial blood brain barrier; occurs in apical plasma membrane; has input APOA1) PMID:16530456
- TGFB1 (transforming growth factor beta 1): involved in, ISS; IEA
- EXPH5 (exophilin 5): involved in, ISS; IEA
- TGFB2 (transforming growth factor beta 2): involved in, ISS
- IER3IP1 (immediate early response 3 interacting protein 1): involved in, IBA; IEA
- INS (insulin): involved in, IBA

Genes annotated directly: involved in, IEA (21):
- ABCG1 (ATP binding cassette subfamily G member 1)
- ADAM9 (ADAM metallopeptidase domain 9)
- ANG (angiogenin)
- APBB3 (amyloid beta precursor protein binding family B member 3)
- ARF6 (ADP ribosylation factor 6)
- ATP13A2 (ATPase cation transporting 13A2)
- CD2AP (CD2 associated protein)
- FGD4 (FYVE, RhoGEF and PH domain containing 4)
- FGG (fibrinogen gamma chain)
- FRMD4A (FERM domain containing 4A)
- GOLPH3L (golgi phosphoprotein 3 like)
- IL1A (interleukin 1 alpha)
- MYO18A (myosin XVIIIA)
- POFUT3 (protein O-fucosyltransferase 3)
- POFUT4 (protein O-fucosyltransferase 4)
- PPIA (peptidylprolyl isomerase A)
- PPID (peptidylprolyl isomerase D)
- SYTL4 (synaptotagmin like 4)
- TGFB3 (transforming growth factor beta 3)
- TMED10 (transmembrane p24 trafficking protein 10)
- TREM2 (triggering receptor expressed on myeloid cells 2)

Further genes annotated to more specific terms (43):
- AACS (acetoacetyl-CoA synthetase)
- ABCC8 (ATP binding cassette subfamily C member 8)
- ADCY8 (adenylate cyclase 8)
- ALDOA (aldolase, fructose-bisphosphate A)
- ARRB1 (arrestin beta 1)
- BAIAP3 (BAI1 associated protein 3)
- BLK (BLK proto-oncogene, Src family tyrosine kinase)
- C1QTNF3 (C1q and TNF related 3)
- C2CD2L (C2CD2 like)
- CACNA2D1 (calcium voltage-gated channel auxiliary subunit alpha2delta 1)
- CACNG4 (calcium voltage-gated channel auxiliary subunit gamma 4)
- CAPN10 (calpain 10)
- DOC2B (double C2 domain beta)
- EFNA5 (ephrin A5)
- F2RL1 (F2R like trypsin receptor 1)
- GCG (glucagon)
- GHRL (ghrelin and obestatin prepropeptide)
- GPER1 (G protein-coupled estrogen receptor 1)
- IRS2 (insulin receptor substrate 2)
- ISL1 (ISL LIM homeobox 1)
- LRRC8A (leucine rich repeat containing 8 VRAC subunit A)
- MCU (mitochondrial calcium uniporter)
- MLXIPL (MLX interacting protein like)
- NEUROD1 (neuronal differentiation 1)
- NNAT (neuronatin)
- NR1H4 (nuclear receptor subfamily 1 group H member 4)
- OR51E2
- PDX1 (pancreatic and duodenal homeobox 1)
- PLA2G6 (phospholipase A2 group VI)
- PPP3CB (protein phosphatase 3 catalytic subunit beta)
- PTPN23 (protein tyrosine phosphatase non-receptor type 23)
- RBP4 (retinol binding protein 4)
- RFX6 (regulatory factor X6)
- RPH3AL (rabphilin 3A like (without C2 domains))
- SLC2A2 (solute carrier family 2 member 2)
- SOX4 (SRY-box transcription factor 4)
- STX4 (syntaxin 4)
- TCF7L2 (transcription factor 7 like 2)
- TLR2 (toll like receptor 2)
- TLR4 (toll like receptor 4)
- TM7SF3 (transmembrane 7 superfamily member 3)
- TMEM181 (transmembrane protein 181)
- TRPM5 (transient receptor potential cation channel subfamily M member 5)

Identifier: GO:0050714
Synonyms: up regulation of protein secretion; up-regulation of protein secretion; upregulation of protein secretion
Parent terms: is a regulation of protein secretion; is a positive regulation of protein transport; is a positive regulation of secretion by cell
Regulates: positively regulates protein secretion
Child terms with annotated genes: positive regulation of insulin secretion (36); positive regulation of Wnt protein secretion (2); positive regulation of adiponectin secretion (1); positive regulation of renin secretion into blood stream (2); positive regulation of matrix metallopeptidase secretion (2)
